Organism: Rattus norvegicus
Source: Alliance of Genome Resources disease annotations
Evidence codes: IEA electronic annotation

Associated genes (1):
- Six6os1 (Six6 opposite strand transcript 1): implicated via orthology, IEA based on C14orf39 (Hsa)

Disease: primary ovarian insufficiency 18
A primary ovarian insufficiency characterized by irregular menstrual cycles and cessation of menstruation in the third decade of life that has material basis in homozygous or compound heterozygous mutation in C14orf39 on chromosome 14q23.1.
Identifier: DOID:0112269
Synonyms: POF18; premature ovarian failure 18
Parent terms: is a autosomal recessive disease; is a primary ovarian insufficiency
